# RAX (retina and anterior neural fold homeobox)

Organism: Homo sapiens
Source: ChEA3 tissue library, adipose
Content: genes co-expressed with the factor in samples of this tissue

Co-expressed genes (300):
RP11-146P2.1, OR7E161P, H1-8, TGM7, RP4-592A1.2, RPL5P14, CTB-23I7.3, OR4D10, NBPF21P, REXO1L6P, ATP5PDP1, OR5D17P, POM121L8P, OR1B1, OR5P4P, RP11-597K23.1, OR7E109P, GS1-257G1.1, RP1-272E8.2, AC009310.1, MTND4P5, SOX3, RP1-253B10.1, IGHV3-16, NLRP5,
RPL5P28, PRAMEF10, VSX2, AC003958.6, CNN2P7, IGLV3-16, SLC29A4P1, OR2L6P, CH17-296N19.1, OR6R1P, EIF4A1P8, OR10S1, AC104978.1, RP11-583F24.3, SPDYE21, OR7E23P, CSNK1A1P3, RPL17P17, RP11-572H4.1, OR4C13, RP11-6B19.3, MTCO3P24, RP11-385J1.3, OR2B2, OR2J4P,
DNAJA1P4, OLIG3, MSMP, MTND6P19, CCT6P4, MMD2, KRT90P, PSMC1P7, PRAMEF18, FANCD2OS, RP11-692E14.1, RP11-440D17.2, POTEH, MTND2P23, NPBWR2, RP11-497J7.4, RP11-112L18.1, GAPDHP56, OR8B4, OR2G1P, MTND2P9, HMGN1P6, RP11-167P22.5, TSPO2, AC093698.4,
KRT128P, OR9G9, KIR3DP1, USP17L8, FAM231B, PMCHL2, NPM1P28, RP11-690C23.4, SUN5, MAGEA13P, WBP1LP4, OR4E1, CTD-2535P7.2, RP11-536C10.13, AC006499.1, AHCYP5, MTCO3P43, MTATP6P3, CST9, OR7D4, HNRNPA1P37, AC109344.1, VN1R33P, OR4K17, AC130464.1,
KRT16P1, PRR23A, RP11-551G24.2, PRSS29P, RP11-554D14.1, PIGUP1, FETUB, MTATP6P4, MTATP6P24, RP11-1K3.1, HNRNPA1P1, CRYGB, RP11-266I3.1, RP4-717M23.2, MTCO3P4, ZNF402P, AC012493.1, CYP26C1, USP17L23, DUX4L16, RP11-102M11.1, HNRNPABP1, TRBV16, THEM7P, CLEC4M,
OR14C36, OR51F3P, COL6A5, LRRC52, PRNT, OR1L4, ZRSR2P1, RP11-126O22.11, CTD-2015B23.2, ZPR1, IARS2P1, GS1-600G8.4, GAPDHP20, SLC32A1, PPIAP30, PNPLA1, AC111200.2, SPATA31E3P, OR2G3, RP11-483E23.2, BMP10, RP11-56P9.10, PDYN, ST8SIA3, CAPNS1P1,
TMEM114, EBLN2, OR5E1P, FUT6, OR51B8P, CLDN19, RP11-793H13.12, RP11-432M8.2, OR7E122P, AC009060.1, RP11-819M15.1, TPM3P7, MTND2P15, POLR3DP1, PRAMEF25, EI24P4, KCTD9P4, GOLGA8IP, AL023875.1, OR10T1P, PPP1R17, ATP5MFP6, CEBPE, AP000662.9, NR1I3,
EGR1, OR56A1, GLYATL1P4, OR8C1P, OR5K1, SLC28A1, KIR2DL2, VN1R21P, RP11-795A2.2, KRTAP5-5, PCDHGC4, ORC6, MPL, AC003080.4, OFD1P17, SLC22A11, OR9I2P, RP11-347C12.1, PSG2, OR2AT1P, SLCO5A1, CCER1, OR4N1P, USP17L17, SLC9A3P2,
SULT2A1, NDUFAF4P4, RP3-499B10.3, KCNH6, NYX, RP11-8L18.2, AC018717.2, SSX13P, CASP16P, MTCO1P25, AC008427.2, TMEM95, MRPL57P8, AC026369.1, OTX2, UNC93A, RP11-433A19.2, CLUHP8, SINHCAFP3, RP6-60B16.1, SRRM1P3, ODCP, BRD9P1, MTCYBP10, RP11-478B9.3,
MTND5P23, AP000641.1, MTND6P15, RP11-707M1.9, RP11-304C16.3, OR2A12, OR4B2P, OR5BN1P, IRGC, OR7A11P, SPRR2A, HTR4, RP11-745K9.2, KRTAP19-4, OR5M8, OR5H6, MTND6P14, MTND4P33, MTCO1P52, OR5D2P, ASB11, CTA-369K23.1, LARP1BP3, LRRFIP1P1, GS1-388B5.5,
SEPTIN14P1, RP11-344N17.6, MAGEB18, RP3-416J7.1, ELOCP33, LCE3C, OR2L5, RP11-1396O13.13, PGBD4P4, DNMT3L, AC000362.1, RBM22P7, RPL5P21, OR4C6, HTR3D, OR2E1P, AC108479.2, C1QBPP1, AE000661.36, TRMT112P1, RP11-810F22.1, CYCSP2, MTCO1P45, OR4A44P, OR10A2,
OCLM, AC005176.2, RP11-552E4.3, LAMTOR3P1, NEUROD4, RP11-567B20.2, RP11-74M13.6, MTND1P28, RP11-536C10.14, GU182343.1, SOWAHB, NPM1P38, DYDC1, RP3-407E4.2, RP11-72M10.2, MTCYBP13, OR7E5P, RP4-801G22.2, PCDHA9, SOX5P1, MTND2P12, BHLHE40, OR5AP1P, AC017081.1, AC017081.3
